Organism: Aspergillus nidulans FGSC A4
Source: Gene Ontology annotations
Aspect: biological process
Evidence codes: IBA biological aspect of ancestor; IEA electronic annotation

Genes annotated directly (3):
- med7 (mediator complex subunit MED7): involved in, IBA
- sin4: involved in, IBA
- srb5: involved in, IBA

Genes annotated directly: involved in, IEA (4):
pin1 ANIA_05806 toa2 kin28

Further genes annotated to more specific terms (7):
ANIA_04236, ANIA_04861, ANIA_06988, pob3, rpt1, rpt3, rpt4

GO term: positive regulation of transcription initiation by RNA polymerase II
Any process that increases the rate, frequency or extent of a process involved in starting transcription from an RNA polymerase II promoter.
Identifier: GO:0060261
Synonyms: positive regulation of transcription initiation from RNA polymerase II promoter
Parent terms: is a positive regulation of transcription by RNA polymerase II; is a regulation of transcription initiation by RNA polymerase II; is a positive regulation of DNA-templated transcription initiation
Regulates: positively regulates transcription initiation at RNA polymerase II promoter
Child terms with annotated genes: positive regulation of RNA polymerase II transcription preinitiation complex assembly (8)
